PATL1 (Homo sapiens): relations recorded in curated interaction databases

PATL1 interacts with ACTA1 (IntAct) [PMID 26184334]; AGO1 (BioGRID) [PMID 23535175, 29395067]; AGO2 (BioGRID) [PMID 29395067]; AGO3 (BioGRID) [PMID 29395067]; AHCY (IntAct) [PMID 28877994]; AKAP1 (BioGRID) [PMID 34079125]; ANAPC2 (BioGRID) [PMID 34079125]; ANKHD1 (BioGRID) [PMID 29395067]; ANKRD17 (BioGRID) [PMID 29395067]; AP2A1 (BioGRID) [PMID 29395067]; AP2M1 (BioGRID) [PMID 29395067]; APC (BioGRID) [PMID 29395067]; APP (BioGRID) [PMID 21244100, 21832049]; ARHGAP18 (BioGRID) [PMID 35271311]; ATXN2 (IntAct) [PMID 26184334]; ATXN2L (IntAct) [PMID 26184334]; BICD2 (BioGRID) [PMID 28718761]; C1QBP (IntAct) [PMID 26184334]; CACYBP (BioGRID) [PMID 29395067]; CAMK2A (BioGRID) [PMID 33961781]; CDC37 (BioGRID) [PMID 26344197]; CELF1 (BioGRID) [PMID 29395067]; CEP131 (BioGRID) [PMID 29395067]; CEP192 (BioGRID) [PMID 29395067]; CEP85 (BioGRID) [PMID 29395067].
PATL1 interacts with CFTR (IntAct) [PMID 36012204]; CLK2 (BioGRID) [PMID 34133714]; CLTA (BioGRID) [PMID 34079125, 35271311]; CNOT1 (IntAct/BioGRID) [PMID 20584987, 29395067]; CNOT10 (BioGRID) [PMID 29395067]; CNOT2 (BioGRID) [PMID 29395067]; CNOT3 (BioGRID) [PMID 29395067]; CNOT6 (IntAct) [PMID 20584987]; CNOT7 (IntAct/BioGRID) [PMID 20584987, 29395067]; CNOT8 (IntAct) [PMID 20584987]; CNOT9 (BioGRID) [PMID 29395067]; CPEB1 (IntAct/BioGRID) [PMID 35140242]; CPEB4 (BioGRID) [PMID 29395067]; CRB1 (IntAct) [PMID 26184334]; CSNK2A2 (BioGRID) [PMID 35271311]; CSPP1 (BioGRID) [PMID 29395067]; CTCFL (BioGRID) [PMID 33961781]; CTTN (IntAct) [PMID 28877994]; DAZL (BioGRID) [PMID 29395067]; DCAF4 (BioGRID) [PMID 37689310]; DCP1A (IntAct/BioGRID) [PMID 20584987, 26496610, 29395067]; DCP1B (IntAct/BioGRID) [PMID 26184334, 29395067]; DCP2 (IntAct) [PMID 20584987]; DDX3X (BioGRID) [PMID 29395067]; DDX6 (IntAct/BioGRID) [PMID 20584987, 23535175, 23851565, 24778252, 26184334, 29395067 and 2 more].
PATL1 interacts with DHX9 (IntAct) [PMID 26184334]; DMRTB1 (BioGRID) [PMID 34133714]; DNAJA2 (BioGRID) [PMID 29395067]; EDC3 (IntAct/BioGRID) [PMID 20584987, 26184334, 29395067]; EDC4 (IntAct/BioGRID) [PMID 20584987, 29395067]; EFTUD2 (BioGRID) [PMID 28515276]; EGLN3 (IntAct/BioGRID) [PMID 26972000]; EIF4E (BioGRID) [PMID 29395067]; EIF4ENIF1 (IntAct/BioGRID) [PMID 26184334, 29395067]; ELAVL1 (BioGRID) [PMID 19322201]; ENTR1 (BioGRID) [PMID 29395067]; EP300 (BioGRID) [PMID 33742100]; ESR2 (BioGRID) [PMID 29509190]; FAM120C (BioGRID) [PMID 29395067]; FHL3 (IntAct/BioGRID) [PMID 25416956, 32296183]; FUBP3 (BioGRID) [PMID 29395067]; FXR2 (IntAct) [PMID 26184334]; G3BP1 (IntAct) [PMID 26184334]; G3BP2 (IntAct) [PMID 26184334]; GARRE1 (BioGRID) [PMID 29395067]; GBF1 (BioGRID) [PMID 31519766]; GIGYF1 (BioGRID) [PMID 29395067]; GOLGA2 (IntAct/BioGRID) [PMID 25416956, 32296183]; GTPBP1 (BioGRID) [PMID 29395067]; HELZ (BioGRID) [PMID 29395067].
PATL1 interacts with HNRNPA2B1 (BioGRID) [PMID 35271311]; HNRNPL (BioGRID) [PMID 28611215]; HOOK3 (BioGRID) [PMID 28718761]; HSP90AA1 (IntAct) [PMID 26184334]; HSPA1A (BioGRID) [PMID 33961781]; HSPA1B (BioGRID) [PMID 33961781]; HSPA7 (BioGRID) [PMID 33961781]; IGF2BP1 (BioGRID) [PMID 29395067]; IGF2BP2 (BioGRID) [PMID 29395067]; IGHM (IntAct/BioGRID) [PMID 28514442, 33961781]; ITSN1 (BioGRID) [PMID 35271311]; IVNS1ABP (IntAct) [PMID 26184334]; KBTBD4 (BioGRID) [PMID 33417871]; KIAA0753 (BioGRID) [PMID 29395067]; KIF7 (BioGRID) [PMID 29395067]; KLC2 (BioGRID) [PMID 22939629]; KRT19 (BioGRID) [PMID 34079125]; KRT31 (BioGRID) [PMID 34133714]; KRT8 (BioGRID) [PMID 34079125]; KRTAP6-2 (IntAct/BioGRID) [PMID 32296183]; LCTL (IntAct) [PMID 26184334]; LRFN4 (IntAct/BioGRID) [PMID 28514442, 33961781]; LSM1 (IntAct/BioGRID) [PMID 20584987, 22939629, 29395067, 32296183, 33961781]; LSM12 (IntAct) [PMID 26184334]; LSM14A (IntAct/BioGRID) [PMID 26184334, 29395067, 29510985].
PATL1 interacts with LSM14B (IntAct) [PMID 26184334]; LSM2 (IntAct/BioGRID) [PMID 26184334, 29395067, 32296183]; LSM3 (BioGRID) [PMID 33961781]; LSM4 (IntAct/BioGRID) [PMID 20584987, 27247266, 29395067, 33961781]; LSM5 (IntAct/BioGRID) [PMID 28514442, 33961781]; LSM6 (IntAct/BioGRID) [PMID 28514442, 32296183, 33961781]; LSM7 (BioGRID) [PMID 33961781]; LZTS2 (BioGRID) [PMID 29395067]; MAPRE1 (BioGRID) [PMID 34079125]; MAPRE3 (BioGRID) [PMID 34079125]; MARF1 (BioGRID) [PMID 29395067]; MCRIP1 (IntAct) [PMID 26184334]; MCRIP2 (IntAct) [PMID 26184334]; MEX3B (BioGRID) [PMID 29395067]; MIA2 (BioGRID) [PMID 29395067]; MIA3 (BioGRID) [PMID 29395067]; MIR1-2 (BioGRID) [PMID 28431233]; MIR138-2 (BioGRID) [PMID 28431233]; MIR15B (BioGRID) [PMID 28431233]; MIR19B1 (BioGRID) [PMID 28431233]; MIR19B2 (BioGRID) [PMID 28431233]; MIR20B (BioGRID) [PMID 28431233]; MIR21 (BioGRID) [PMID 28431233]; MIR25 (BioGRID) [PMID 28431233]; MIR29B2 (BioGRID) [PMID 28431233].
PATL1 interacts with MKRN2 (BioGRID) [PMID 29395067]; MOV10 (BioGRID) [PMID 29395067]; MYH4 (IntAct) [PMID 26184334]; MYO18A (IntAct/BioGRID) [PMID 28514442, 33961781]; N4BP2 (BioGRID) [PMID 29395067]; NAGK (IntAct/BioGRID) [PMID 28514442, 33961781]; NAPA (IntAct) [PMID 28877994]; NAPG (IntAct) [PMID 28877994]; NBDY (IntAct) [PMID 27918561]; NFKBIA (BioGRID) [PMID 32391793]; NFKBID (IntAct/BioGRID) [PMID 32296183]; NR2C2 (BioGRID) [PMID 30463901]; NTRK1 (BioGRID) [PMID 25921289]; NUFIP2 (IntAct) [PMID 26184334]; OTUD4 (BioGRID) [PMID 29395067]; PABPC1 (IntAct) [PMID 26184334]; PABPC3 (IntAct) [PMID 26184334]; PABPC4 (IntAct) [PMID 26184334]; PACSIN3 (BioGRID) [PMID 35271311]; PFN1 (BioGRID) [PMID 34079125]; PHB1 (BioGRID) [PMID 27025967]; PHF20 (BioGRID) [PMID 22939629]; PHGDH (IntAct) [PMID 28877994]; PHLDB2 (IntAct/BioGRID) [PMID 30021884]; PLEKHA4 (BioGRID) [PMID 31091453].
PATL1 interacts with PLEKHA7 (IntAct) [PMID 28877994]; PPIE (BioGRID) [PMID 27684187]; PPP1R13B (BioGRID) [PMID 29395067]; PRKN (BioGRID) [PMID 35256949, 35509820]; PRPF3 (BioGRID) [PMID 22939629, 26344197, 29395067]; PRPF4 (BioGRID) [PMID 22939629, 29395067]; PRRC2B (BioGRID) [PMID 29395067]; PSMA3 (IntAct/BioGRID) [PMID 25416956]; PUM1 (BioGRID) [PMID 29395067]; PURG (BioGRID) [PMID 33961781]; QPRT (IntAct/BioGRID) [PMID 26186194, 28514442, 33961781]; R3HDM1 (BioGRID) [PMID 29395067]; RAF1 (BioGRID) [PMID 36244648]; RBM47 (BioGRID) [PMID 29395067]; RBMS1 (BioGRID) [PMID 29395067]; RBPMS (BioGRID) [PMID 34133714]; RC3H1 (BioGRID) [PMID 29395067, 30209976]; RC3H2 (BioGRID) [PMID 29395067, 30209976]; RPL29 (IntAct) [PMID 26184334]; RPLP0 (IntAct) [PMID 26184334]; RPN1 (IntAct) [PMID 28877994]; RPRD1B (IntAct) [PMID 28877994]; RPS18 (IntAct) [PMID 26184334]; RPSA (IntAct) [PMID 28877994]; RRBP1 (IntAct) [PMID 28877994].
PATL1 interacts with RSPRY1 (IntAct) [PMID 28877994]; SAFB (IntAct) [PMID 28877994]; SART1 (BioGRID) [PMID 22939629]; SDC4 (IntAct) [PMID 28877994]; SEC13 (IntAct) [PMID 28877994]; SEC16A (BioGRID) [PMID 29395067]; SEC23A (IntAct) [PMID 28877994]; SEC23B (IntAct/BioGRID) [PMID 28877994, 29395067]; SEC24B (BioGRID) [PMID 29395067]; SEC24C (IntAct) [PMID 28877994]; SECISBP2 (BioGRID) [PMID 29395067]; SEH1L (IntAct) [PMID 28877994]; SEMA7A (IntAct) [PMID 28877994]; SEPHS1 (IntAct) [PMID 28877994]; SEPTIN2 (IntAct) [PMID 28877994]; SEPTIN7 (IntAct) [PMID 28877994]; SERPINH1 (IntAct) [PMID 28877994]; SET (IntAct) [PMID 28877994]; SETD1A (IntAct) [PMID 28877994]; SF1 (IntAct) [PMID 28877994]; SF3A1 (BioGRID) [PMID 22939629]; SFPQ (IntAct) [PMID 26184334, 28877994]; SGF29 (IntAct) [PMID 28877994]; SGTA (IntAct) [PMID 28877994]; SH3GL1 (IntAct) [PMID 28877994].
PATL1 interacts with SH3KBP1 (IntAct) [PMID 28877994]; SHKBP1 (IntAct) [PMID 28877994]; SIPA1L2 (BioGRID) [PMID 29395067]; SIPA1L3 (IntAct) [PMID 28877994]; SLBP (IntAct) [PMID 28877994]; SMG5 (BioGRID) [PMID 29395067]; SMG7 (BioGRID) [PMID 29395067]; SMN1 (IntAct) [PMID 28877994]; SMN2 (IntAct) [PMID 28877994]; SMTN (IntAct) [PMID 28877994]; SNRNP70 (IntAct) [PMID 28877994]; SNRPD3 (IntAct) [PMID 26184334]; SNW1 (IntAct) [PMID 28877994]; SNX9 (IntAct) [PMID 28877994]; SORBS1 (IntAct) [PMID 28877994]; SORBS2 (IntAct) [PMID 28877994]; SPINT1 (IntAct) [PMID 28877994]; SPTAN1 (IntAct) [PMID 28877994]; SPTBN1 (IntAct) [PMID 28877994]; SQSTM1 (IntAct) [PMID 28877994]; SRC (IntAct) [PMID 28877994]; SRRM2 (IntAct) [PMID 28877994]; SRRT (IntAct) [PMID 28877994]; SSR1 (IntAct) [PMID 28877994]; STAU1 (BioGRID) [PMID 36232890].
PATL1 interacts with STOML2 (IntAct) [PMID 28877994]; STON2 (IntAct) [PMID 28877994]; TARDBP (BioGRID) [PMID 20020773]; TAS2R42 (BioGRID) [PMID 33961781]; TBK1 (BioGRID) [PMID 29395067]; TBKBP1 (BioGRID) [PMID 29395067]; TDRD3 (BioGRID) [PMID 29395067]; TIPARP (BioGRID) [PMID 35439318]; TNRC6A (BioGRID) [PMID 23535175, 29395067]; TNRC6B (BioGRID) [PMID 29395067]; TOP2A (BioGRID) [PMID 26344197]; TOP3B (BioGRID) [PMID 29395067]; TRIM67 (BioGRID) [PMID 36215168]; TSC1 (IntAct/BioGRID) [PMID 32296183]; UBAP2L (BioGRID) [PMID 29395067]; USP54 (BioGRID) [PMID 29395067]; VIM (BioGRID) [PMID 34079125]; WDR62 (BioGRID) [PMID 29395067]; WWOX (IntAct/BioGRID) [PMID 24550385, 32296183]; XPO1 (BioGRID) [PMID 26673895]; XRN1 (IntAct/BioGRID) [PMID 20584987, 29395067]; YBX1 (IntAct) [PMID 26184334]; YTHDF1 (BioGRID) [PMID 29395067]; YTHDF2 (BioGRID) [PMID 29395067]; YTHDF3 (BioGRID) [PMID 29395067].
PATL1 interacts with ZC3H7A (BioGRID) [PMID 29395067]; ZC3HAV1 (BioGRID) [PMID 29395067]; ZFP36 (BioGRID) [PMID 29395067]; ZMYND12 (IntAct/BioGRID) [PMID 32296183].